Organism: Mus musculus
Source: Alliance of Genome Resources disease annotations
Evidence codes: IEA electronic annotation

Associated genes (6):
- Atp1a2 (ATPase, Na+/K+ transporting, alpha 2 polypeptide): implicated via orthology, IEA based on ATP1A2 (Hsa)
- Cacna1a (calcium channel, voltage-dependent, P/Q type, alpha 1A subunit): implicated via orthology, IEA based on CACNA1A (Hsa)
- Dbh (dopamine beta hydroxylase): implicated via orthology, IEA based on DBH (Hsa)
- Drd2 (dopamine receptor D2): implicated via orthology, IEA based on DRD2 (Hsa)
- Mthfr (methylenetetrahydrofolate reductase): implicated via orthology, IEA based on MTHFR (Hsa)
- Trpv3 (transient receptor potential cation channel, subfamily V, member 3): implicated via orthology, IEA based on TRPV3 (Hsa)

Further genes annotated to more specific terms (8):
Atp12a Atp1a1 Atp1a3 Atp1a4 Atp4a Cacna1b Cacna1e Scn1a

Disease: migraine with aura
A migraine characterized by migraine headache which is preceded or accompanied by a transient focal neurological phenomenon.
Identifier: DOID:10024
Synonyms: acute onset aura migraine; basilar artery migraine; basilar migraine; basilar migraines; basilar type migraine; Classical Migraine
Parent terms: is a migraine
Child terms with annotated genes: familial hemiplegic migraine (10)
